Ovol2 (ovo like zinc finger 2)
Mus musculus, ChIP-Atlas target genes

Method: ChIP-seq peaks within 1 kb of the transcription start site, averaged over public experiments; at most 1,000 genes are listed

Genes ranked by mean peak score (472):
Ap1m1 Vim Atp13a1 Ovol2 Zeb1 Tspyl1 Ppp1r12c Hjurp A730008H23Rik Snai2 Zcchc8 Slc9a5 Fhod1 Zfp128 Sdccag8 Cep170 Gm9949 Adrb2 Zbtb41 Abca8b Phldb1 Ovol1 Id1 Dennd5a Nectin3
Cbr2 Med11 Zfp1 Ifnar2 5730455P16Rik Tnc Mphosph9 Mtrfr Ipo9 Ireb2 Lix1l Stk16 Glb1l Mmachc Ccdc163 Kctd7 Erc1 Maz P3h1 AU022252 Oasl1 Rnf44 Myadm Gk5 Nfatc2
Katnal1 Phip Dtymk Timm9 2700049A03Rik Scoc Acot2 Tmem126a Mex3b Ciao2a Slc29a1 Lrrc8a Spart Emp3 Rab30 1810055G02Rik Ppp1r3f Mtmr2 Commd4 Ppp1r35 Zfp775 Sowahc Septin10 Fkbp5 Fut10
Cdc42 Ccdc88a Zfp473 Vrk3 Adh5 Usp42 Pwwp2a Gchfr Large1 Hspa4l Ccdc107 Wnk1 Zfp566 Stxbp1 Rbm38 Specc1 Pank2 AI987944 Mpc2 Dcaf6 Ric8b Mterf1b Rassf1 Slc25a19 Dmwd
Ndufaf1 Msrb3 Prss22 Dcaf7 Vav3 Acaa2 Cdc42bpa Ogfod3 Hexd Slc44a2 Pdzd8 Asmt Calm2 Mturn Fdxr Kmt2a Pds5b Mapk1ip1l Stard6 4930503L19Rik Ncam1 Tgfbr2 Pibf1 Dis3 Rlig1
Cstf1 Aurka Snx32 Prpf19 Zfp959 Sgms1 Galnt1 Flot2 Narf Inpp4a Zcchc24 Ubl5 Fbxl12 Zfp521 Plk2 Zfp568 H4f16 Nt5dc3 Hyls1 E130308A19Rik Top3a Smcr8 Myh14 Heg1 Uhrf2
Ubb Cycs Diablo Zfp382 Vcf1 Mtnap1 Nemp1 Gpn3 Fam216a Stt3a Mzt2 Fxr1 Rgs12 Mri1 Yy1 Ttbk2 Prmt6 Xrcc2 Smim19 Slc20a2 Pip4k2a Mterf1a Ywhah Ubxn6 Hdgfl2
Srgap2 Ppat Paics Fam72a Fads1 Zcwpw1 Mepce Jmjd1c Asb1 Mageb3 Ctdspl2 Skp1 Abcg2 Nubp1 Gan Inka1 Impa1 Gclm Cyth2 Synj2bp S2bpcox16 Ube2f Zfyve26 Rad51b Cdh2
Kcnk1 Gtpbp3 Tmem263 Pcyt2 Saxo6 Fhl4 Ggct Arhgef39 Raver1 Trim35 Serinc1 Elavl2 Cracr2b Mbtps1 Prkce Ndufa6 Phf1 Bahcc1 Wbp2 Tiprl Rnf10 Dst Sspn Rpgrip1l Fto
Ftl1 Zfp608 Nedd8 Gmpr2 Angptl2 Umad1 Rpa3 Patl1 Gcc2 Senp8 Myo9a Bfar Pgp Cers2 Anxa9 Rbm12b2 Ankrd1 Prkacb Hccs Gm15246 Rptor Snrpa1 Rbm15 Gmfb Cbll1
Get1 Etv5 Myc Fam161a Pts Smyd5 Fndc3a Tmem258 Fen1 Dgcr8 Asf1b Tecpr1 Nop14 Grk4 Setd1a Cops8 Zdhhc17 St3gal2 Slc1a4 Rnd1 Cfap97 Fbxo43 Zfp689 Wdcp Krt79
Sf3b1 Sec62 Mrps24 H3c11 Tdrkh Dut Dusp10 1700056E22Rik Abca5 Krt5 Spred1 Smim14 Mapk8ip2 Fkbp14 Capns1 Nup205 Ube2s Tmem74 Tmem216 Snap23 Scrn3 Msn Ctnna3 Cirsr Chd1l
A130010J15Rik Zfp119a Spdya Smg9 Gss Rgs20 Elf2 Zfp119b Tprkb Nat8f1 Zmat1 Tmem143 Syngr4 Sgms2 Samd14 Parp11 Opa1 Mysm1 Micos10 Ilkap Gjc1 Dcaf11 Cdc42se2 Haus4 Acss2
Tars3 Fam162a Ctnnbl1 Mix23 Arpc1b Tmem230 Zc3h6 St3gal4 Lmtk2 Evi5 Zfp865 Zfp787 Syvn1 Loxl4 Kansl2 Fut8 Cnpy3 B9d2 Nudt3 Klhdc2 Il6 Gne Bcl9l Zyx Rbm14
Gm21992 Enpp4 Marchf6 Dyrk1a Ctps1 Slc35a1 Hnrnpdl Enoph1 Cox5b Atf1 Zfp395 Tesk2 Mecp2 Lrrc28 Lin52 Irf1 Immp1l Gpr19 Elp4 Cdk12 Calm1 Aldh6a1 Sf3a2 Plekhj1 Pin1
Spg7 Mtmr3 Krit1 Ankib1 Pld1 Arl6ip5 Zfp346 Wbp11 Sh3bgrl Pwp2 Prnp Prn Pltp Nol8 Las1l Ep400 Engase Dnajc4 Cenpp Ccng1 Capn7 BC049715 B230219D22Rik Aldh18a1 Prmt2ip
Tnrc6b Prps1 Mtr Slc46a3 Crb3 Rasa3 Hey2 Eloa Ulk2 Adgrl1 Snapc2 Slc25a26 Cyld Zbtb8os Rbbp4 Tcp1 Tbp S100a6 Mrpl18 Gamt Rab33b Wdr37 Oard1 Nfya Morc3
Lrba Gtf3c4 Fbxl17 Ddx31 Styxl1 Poglut2 Mdh2 H4c12 Bivm Zkscan5 Kpnb1 Rpl10 Zfp91 Lpxn Akr1b1 Abraxas1 Cfl1 Uspl1 Wrap73 Nudcd1 Nkrf Hnrnpr Eny2 Aifm1 Rassf3
Med26 Hip1 Zfp27 Skap2 9530068E07Rik Tssk6 Ndufa13 Rap2a Isg20 Cdh24 Snx17 Eif2b4 Arfgap3 Srsf1 Matr3 Azin1 Macrod2 Bpnt1 2310061I04Rik P4ha1 Tcaim Emsy
